Disease: congenital myopathy 10B
Species: Caenorhabditis elegans
Database: Alliance of Genome Resources disease annotations
Description: A congenital myopathy that is characterized by infantile- or childhood-onset myopathy, areflexia, dysphagia, and respiratory distress that usually requires nocturnal ventilation and that has material basis in homozygous or compound heterozygous mutation in the MEGF10 gene on chromosome 5q23. Biallelic mutation in the MEGF10 gene also causes a more severe congenital myopathy with overlapping features.
Identifier: DOID:0081345
Synonyms: CMYO10B; CMYP10B; congenital myopathy 10B, mild variant; myopathy, areflexia, respiratory distress, and dysphagia, early-onset, mild variant
Parent terms: is a autosomal recessive disease; is a congenital myopathy
Evidence codes: IEA electronic annotation

Associated genes (1):
- ced-1 (Cell death abnormality protein 1): implicated via orthology, IEA based on MEGF10 (Hsa)
